Organism: Homo sapiens
Source: TFLink, small- and large-scale evidence (part 2 of 2)

Targets, continued:
TFB2M CCNG1 THBS3 KCTD1 DPY19L4 FGF13 POR STIM1 CILP CPEB2 PRTG SLC3A2 ISG15 CTSD RPS6KA1 STRAP SYCE1L TP53 PLCE1 DOP1A ATP5IF1 COL26A1 RFC4 HBQ1 ADGRB2
LGALS9 LSM14B NBR1 ZNF543 PDGFRL RAB30 TBC1D16 ADCYAP1 C19orf53 ATP2A3 HIPK3 ADD3 ROBO3 DAND5 LDHB SRP19 CHST3 XBP1 CNTN1 NPTN ESRRB PPP5C GLIS2 CBFA2T2 SH3BP5L
SLC10A7 SLFNL1 ARHGEF25 FLVCR1 CWC27 TRIP4 AK9 GLB1 TUBA1C PJA2 MEPCE AXDND1 FBXO24 COL1A1 RITA1 MYO19 SEMA4B SLCO2A1 THSD4 MRGBP VPS26C LYNX1 PAX3 COG7 NCK1
ACOT7 ZNF442 GOLGA8B NFATC3 NFKBID TMEM179 FAM186A FIRRM EIF5 CRKL STOX1 PNPLA2 VKORC1 TACR1 BDKRB2 CFAP298-TCP10L BEST1 CLTC UTP11 VPS13C EHD2 MED22 PDE4C STPG1 SLC11A2
CBR1 SPINT2 NDUFV2 RAB11FIP3 SMG1 PGPEP1 NME6 PKD2L2 CFAP77 ACE SIRT5 CCAR2 KANSL2 TBX19 IFT81 TAOK1 SRSF6 MCTP1 TNPO2 WARS2 TP73 KCTD5 SPCS1 RAB2A DHTKD1
POLG2 TMEM101 NBEAL2 DBN1 RPL27 GAL3ST4 BRF2 DRD4 RND3 PPP1R11 PDXDC1 NOL6 C1orf185 ANKRA2 FAM120C GMDS OSGIN1 CETN1 ZNF503 YIPF1 BPHL BCAM TMEM200C ISLR2 PCBP4
TFF3 SETD1B PRNP CDC42EP3 CDH23 MIA3 DAGLB SHANK1 RBBP6 TAF8 FBN1 ENTREP1 DKK3 DPY19L1 SCAF11 SLC12A1 ELF3 PRR5-ARHGAP8 ZNF395 ZNF843 CBFB DTWD2 LUC7L ATP7B SNIP1
GABPA RAB35 NUMB SLC35E2A DDX19B RGS5 CDKN1C MBIP DCAF16 PPP2R3A EPAS1 RAB4A KATNA1 ATXN10 PSMC6 FLCN TIAM1 DENND1A TCEA3 MST1 IFNAR2 TRIM9 POLR3D CNTN2 SULF2
BCL2L14 KDM2B FANCA IFT27 RNF113A SNX21 ACOT11 PTH1R CD4 CAMK1D H6PD HNRNPD ESF1 GUK1 MYL11 INTS11 SENP8 SLC43A1 ACOX1 SNX11 SYT11 PRPSAP2 INHA CD99L2 TOP1
RUBCNL FAM107B FAM177A1 RWDD1 TMEM82 POLD1 PLEKHF1 NR3C2 EGLN3 MVB12A DMAC2 F2R ACO2 ARHGEF37 SLC8A1 SLC44A1 SKIC8 CCDC6 BAIAP3 FIS1 ADCY9 AKAP14 WDPCP COASY LONRF2
TRIR RASAL3 GNPNAT1 DNM1 COXFA4L3 MPI NUF2 LIFR BOLA3 COX19 TATDN2 KCTD16 PIK3R4 SREBF1 FEM1A NRDC TAF1C NAB2 WSCD1 ZNF625-ZNF20 RTL8C NIPA1 ZNF566 EMILIN2 NAA20
ARHGEF1 NOP16 DYNLRB2 GABARAPL1 TDRD9 ZNF76 PC LZTS2 NEMP2 UCHL5 PIERCE2 MYL10 CREBL2 THRSP MLST8 NOTCH2NLA SIRAL1 SPRY4 SNRPD1 BAX AAAS ALG9 DORIP1 NME9 EMP3
MRPL42 ELOC PSMF1 DDX3X BEST2 DNAAF19 PPP1CA PABPN1 REEP5 SGK3 RAPGEF3 PSPC1 TRIM39 ASH1L HBP1 TOMM40 SNRPF THUMPD1 KLF10 SRRT AZIN2 PRSS23 HYCC1 SCAMP1 LTA4H
ATE1 PPT1 ZCCHC7 LRFN3 CBX7 TMEM200B ARHGAP17 TRIM47 FIGN FAM168B DCAF15 NTM BARX1 BLTP2 MDFIC GIPC1 TMEM242 AIFM2 RC3H1 ZNF45 CARF NHS SLC25A32 RUMY2 AHNAK2
ARHGEF3 ZNF681 CCDC188 TTC24 UGGT1 LCK NDUFS1 BRSK1 GTF3C5 CAPNS1 EIF4A3 TIMM22 VXN MIS18A STARD7 IP6K1 HEATR6 CIAO2A LCP1 PHAX BCL6B C14orf93 ZYG11A SEPTIN7 TGS1
ANKS1B KDM8 CECR2 WDR97 ZNF570 TRAPPC6A SPTBN1 TBC1D14 LGMN TOE1 HSD17B4 SDC4 BOC TRIM69 ZNF335 GET3 IREB2 ENOPH1 FAM149B1 GHR SETDB1 CPN1 PRUNE2 PIK3CB SNTB1
SCAMP5 ISOC2 TRIM63 AHNAK TGFB1I1 PTPN14 THBS4 FNDC10 GTF3C6 TRIM52 PLA2G6 HS3ST3B1 RAB3A NHSL3 PRKAA2 SHKBP1 TNFRSF1B PTPN21 PARP2 ZKSCAN8 DHDDS CDHR3 TANC1 NCAPD3 FBXO9
KARS1 PET117 DRC2 FAM13A HEXIM1 SVOP BICRA AKNAD1 OXR1 PLEKHA3 CDR2L RPL7L1 IGSF11 EEF1A1 DENND5B ZNF551 PVALB SV2B CASP3 KLHL5 CHRAC1 LRRC49 MGME1 RPL32 MSI2
ABRAXAS2 FRMD4A CD34 SLC38A6 SYNGR1 FAM78A PHLDB3 SOCS7 TPM4 TFF1 SEC16B METAP2 STMN3 EPS8L1 MYO15B APBA3 TMSB15B NCAM1 CDKN2D POLR3B SH3PXD2A FBH1 RPS23 PSD ICAM4
POLM PIP5K1B FAM135A IFT88 POLR3GL COX11 TMEM230 EPB41L2 MTERF2 SMG7 GPR4 AKAP9 UBXN8 C1R ZNF571 CNOT1 DENND2C CA5A SPATA17 NR2F2 MRPL58 CDKN3 SYT4 BZW1 DDX60L
REXO4 RIMOC1 GTF2IRD2B FAM222B ZNF623 GLP2R FSTL1 TUT7 RPP40 SLMAP NAA60 FRMD1 PI4KB EPG5 CREB1 EIF3E CHD9 UNC119 PSMD14 EIF2B4 IGF2BP2 DSP MEX3B QTRT1 FLT3
CTDSPL2 SEMA3G CDCA7 B9D2 KCNAB3 RTEL1 GSDME ZNF473 DSCR4 PLCG2 ZDHHC4 FRAT2 CYSRT1 ACSS2 MFSD11 PSTPIP1 C1S MBD3L1 IQCK SETD5 KIF1B HGS PCYOX1 NCOA1 ARL4D
RBM22 SLC25A11 UBAP1 DUSP12 CCDC51 DEPDC4 ZNF879 TOP2A SMAD3 PRDM8 BAZ2B CYB5B SLC1A5 NKX6-2 DDX19A IL33 OLFML3 GAREM2 SMARCD2 CHAMP1 ITSN2 LGR6 ENTPD5 RPS29 GPX8
MARCHF8 SRRM5 H2BC21 ZDHHC14 AHI1 TUBG2 ZNF487 CRYBG2 TAFA4 SRRM1 CFAP53 MAPT NME2 ZMYM6 INO80E SPTB MEN1 GOSR2 NOB1 TLCD4 ABHD14A MARS1 MINDY1 IRAK1 ELL2
KCTD7 SLC38A4 SMPD2 GET4 ADNP FGFR2 KAT8 PHLPP2 MNMIP1 EIF4G3 SPRYD7 USPL1 RYR3 PPM1F PLXNA3 WDR11 THAP2 CCDC174 ZNF532 ERG PPP1R15B GHDC ZC3H7A RHEX GDAP1L1
FTSJ3 CIB2 HLA-DQA1 TIGD4 PSMD2 EIF3B EVA1B KIDINS220 SPINK2 CRTC3 ZC3H14 PHC2 ADPRM SPRED1 VPS25 GPR20 TSACC ZNF362 GBX1 NMRK2 ASB6 GPR32 POMK RAB32 SELPLG
ZC3H8 TRIM2 TBC1D5 TLCD1 ANAPC4 ZNF451 EXOC7 TMEM243 TMEM116 CDNF ZYX SIM1 NRP2 RAB27A PCSK1 SUPT20H AHCY FLYWCH2 ADAM8 STK33 CCDC34 SEC14L3 NXT1 SCFD2 DPY19L3
RPL39 STRC MLF2 E2F4 KLHL24 ASB2 TEDC2 DCLRE1A CMIP EVI2A RASD1 ZC3H4 NFYC ZNF264 ZNF555 WDR20 SNAP47 MYLIP ANXA9 USB1 PLEKHG4 PTPN1 ZBTB40 ZNF581 MAP1LC3B2
ABHD11 BAZ2A CNN1 DAP3 GRHL3 AKAP1 UBXN6 PRP4K RPTOR CHFR ASPM GALNT9 FOXF1 NKTR SCN8A TMEM156 CCNT2 IL6ST APOM YARS1 COPS6 LRP11 DNM2 BNC2 RILPL1
DUSP1 SLC26A6 DNM3 SF3B3 RAG1 TNNT1 MICU2 SERTAD3 IL17B SHISA5 EMSY TM6SF2 INHBE HSPBP1 PDCD5 DNAJC28 PABPC1 QPCTL PLXNB1 ABCC8 SMARCB1 CDCA2 ROR2 C1QTNF6 ACIN1
ERO1B CLCF1 ACHE CASTOR3P GAREM1 GRAMD1B MAEA GLOD5 EXD3 DDX55 TMEM41A ATXN2 RUFY2 CMTR2 VPS33A STOML1 ZMYND10 LRRC41 ERVK3-1 SETMAR PEBP1 C3orf38 PALM2AKAP2 SOWAHC EXOSC9
TBC1D19 FHOD3 BACH2 CRADD NAV2 POLR1C NSUN6 MRPL52 PAFAH1B3 FTL ATG5 WEE1 SLC25A19 LRP6 B4GALT7 CCDC9B C1QTNF1 KLHL28 MTHFD2 ITIH1 TGFBR3L VAV2 NCKAP1 CHMP1A RARS1
ZAN SCYL2 CHEK2 CAPN2 ABHD18 IGDCC3 FOXC1 PRSS35 BTBD2 GRK6 DRG2 SOCS3 CACNG6 CYP27C1 CXCL6 ZNF713 KIAA1143 GOLGA5 CRIPAK ATG16L2 ST13 GRN GPBP1L1 ZNF212 MRPL38
SYCE2 ZNF232 PARP6 ACAA2 GLS2 PTRH2 PLS1 TGFBR3 TMEM59L TRIM13 BMPR1B LMNB2 STEAP3 PLA2G1B WDR90 ECHDC1 DPF2 CHD1 SREK1IP1 KDM3B PLEKHO1 TRAPPC4 CELF5 ZNF627 PDCL
NCAPG2 RIPK1 COLGALT2 MED16 PITX2 TAF1 MKNK2 PIGL ZNF609 NEK7 RHBDL3 GTF2I H2AC11 MCOLN2 A1BG TM7SF3 URB2 MAK16 STAT6 TKFC MED13 CFL1 SUCO NR2F1 NOAZFP
SPIDR CHD3 ANKLE2 RTN4R GLUL PKN1 PRKD2 ELP1 FCGRT SACK1E RNF10 MFN1 CDK16 GIPR H2AC20 CPNE2 PPP2R5A CEP131 ETHE1 FBXL15 SEPTIN8 KCNC1 HNRNPC APOC1 MTFMT
TRPM2 B3GALNT2 RAB24 SLC26A11 SMYD3 ARHGAP22 NOL11 ACAD9 PUF60 TMEM135 ZNF267 SHOC2 TXNDC11 GPHA2 NTF4 ADORA2A SLC24A3 PCGF2 TAF13 FAT1 LBR GADD45A IGSF3 HLA-DMA AMFR
NKPD1 PDZD2 SMAD4 MGST2 THOC3 ZW10 PDCD6 HERC6 CCSAP LAGE3 TAF15 ARHGEF12 CFB TNFAIP1 HMGB1 ERC1 MFRP NF1 AQR DCDC2 ERAP2 SPOPL RWDD3 WDR1 POLE4
KCNJ11 ZEB1 IL12RB1 ANKRD52 DGLUCY SLC11A1 SPATS2 MYH7B DLGAP5 TXNL1 PTPN12 MAN1A1 ABHD2 AP4M1 TMEM190 TMBIM1 GNB2 DHRS7B MSANTD2 PIP4P2 TPM2 MTARC1 FBXO28 CAMK2D FAM76B
TNFRSF21 GAMT FGR SLC4A7 PIP5K1C PTK7 SLC41A3 PHLDA1 CCDC3 SMG6 SLC25A40 HAT1 CCDC183 EME2 OSBPL9 NEMP1 SERINC4 MOSPD1 STAR WDR41 CENPBD1P ZNF680 RCCD1 SYNC RRM1
YTHDF2 ASCC2 RAP1GAP2 PLPP7 INPPL1 PPP1R16A HARBI1 PCSK2 CDC25C IVNS1ABP MYO18A MAP3K5 SLC25A39 SH3BGR ELK4 CEP89 PPIL6 SMG9 MAP3K11 CD59 ZFYVE19 LETMD1 MICAL3 ZNF180 FADS2
LIMK1 PJA1 RACGAP1 DNAH8 ITPKC EXTL2 OGFR GLT8D2 PAOX KIF3A PFKM FHOD1 TMCO4 SNTA1 RASGEF1B COL9A3 GPRC5A COX7A1 ESR1 ANKRD17 TTC38 UBE2C NR4A1 SLC25A28 ENTREP2
ANO8 COPG1 FAM24B LCN8 DNAI7 ZFP30 PKNOX1 IFT22 NTNG2 MAVS FAM237B SNX15 METTL13 ZNF638 NADK2 TFAP4 TIMM44 TXNL4A ZNF226 LRRC71 ZNF573 ERV3-1 GPATCH8 NGLY1 ANO6
CDC6 MMP24OS CCT8 ALOXE3 GPD1 IGSF21 MCM7 SNRNP35 SP2 SCML1 CAMKK2 MAP2 TSPAN9 ARID5B RAC1 EIF5A KCNQ2 KLK10 PSIP1 POPDC2 CREG2 DHX34 ANKFY1 FBXO4 OTUD1
TEX38 ATXN7L3 SARNP FAM13B ACOT9 NFATC4 ODAD4 EXOG POLR3K SPECC1L RCC1L PPP6C TRMT5 SGPL1 FAAP100 SETX TET3 FOXL1 RET PIDD1 PAIP2 GGCX HCRTR1 SCLY TST
GLG1 FIG4 CCDC102B CCDC181 MGAT4D C22orf15 EXOC1L FAM221A BTRC RPL6 ZNF304 STEAP2 GATA3 ABCB4 C15orf61 RFK TPBGL FGD1 KAT14 COX10 RNF114 LARP1 SENP1 POLR3F RRAS2
MUL1 MEAK7 VAT1L CRCP ERBIN DPH2 IRX4 NCOR2 TMEM184A B4GALT6 KIF21A PRICKLE3 NEXN RANBP6 NDUFAF2 GRB2 NCR3 SRGAP2C CLMP DDX18 DNAJC9 SPPL2A TINF2 PLK1 DNAJC19
HELZ AGAP3 GHRL PLEKHM1 TNFAIP8 CABIN1 ZNF880 FHL3 AZU1 KAT6A ZNF274 P3H3 POLN NEIL2 CEMIP SNX9 GLYCTK MTF2 VDAC3 TBC1D25 NR1H3 ALKBH2 LRRK2 UBE2J1 SNX25
RGS20 UNC13A SFXN5 TCP11L2 HAPSTR1 SMUG1 EFCAB11 ARHGAP40 NES DCTN6 IL34 LARS1 PCLAF HLX ZBTB7C RUNX3 TSPAN18 GMNN RNF149 MANEA PDCD1 IL17RA RPL12 COIL ALS2
CABLES2 WNK1 POMGNT1 CENPV MME DOCK8-AS1 SMIM10L2B ZKSCAN1 ST3GAL1 ANKRD33 MTX1 BBS5 GPR63 PDCD2L TRMT1 MMP17 SIX1 WIPF1 HJURP NYAP1 PIGH ATP5F1D DGKQ FANCE AIF1L
CHIT1 RBMS2 ZNF420 REV3L IMP3 P2RX4 LRRC75B RHOC GALNT10 HNF4G SPACA6 SLC44A2 MIER3 RCC2 USP27X HNRNPF RSL1D1 HEXA FOXO3 CRACD NHEJ1 ZNF343 ZBP1 KRIT1 TMEM94
PYGM CDKN2C NBN HOXC5 ARF6 CIMIP6 RFFL TAFA2 MAP2K5 ARRB1 DDIAS FAM107A USP33 FOXO6 AOAH ZNF501 CCNG2 CIT MAP3K14 RGN CFAP276 AFF3 SCRN2 KCNQ5 SHANK2
CSPP1 MRPS27 DAB2IP CIBAR1 TCTN3 NOL4 SLC8A2 NRSN2 SLFN11 TROAP MAPK9 MSRA ERAP1 B3GAT3 PLEKHA4 GABRG3 TNFRSF10C APLP1 TMEM223 NFE2L1 RPS15A RND1 BLOC1S3 CLDN5 SPC24
ZNHIT3 SLFN12 SDS MLLT11 IMPA2 SEC11A HRCT1 GTPBP3 KIFC2 PPIL2 LYRM9 HYOU1 ATP5PF GRK3 MACF1 WBP2 FAM81A PPCS ADAM19 ZNF440 RIC8B LOXL3 KIAA1586 ZNF846 EP400
GALNS KXD1 C22orf39 KIF14 DPM2 BCAT2 LMO7 GFPT2 VIPR1 BHLHA15 NREP TTC32 ARHGAP6 BLVRB GPATCH2 TLR5 PHACTR4 COQ8A JAM3 RIIAD1 MKRN1 CHERP SLC47A2 HAVCR2 MYO5A
RAPGEF4 DPYSL2 TSHZ3 VPS13A LRWD1 RNF5 GPR183 CFAP97 RUSC1 SUPT7L C1QL2 MAN2C1 ALDH2 CTTN GPX1 PGRMC1 HSPA6 CMBL PLA2G15 ABCD1 BRAT1 SRPRA SCMH1 CUL2 AKT1
TSSK1B TARDBP TRIM11 HCFC1 TBX1 HIF1A ATP1A3 UBE2H TVP23B PTPN18 LASP1 RNF217 PFAS SEBOX KMT5C IST1 ZNF7 MTCL1 PKP3 GBX2 ZNF836 SLC41A1 TYK2 AK2 CCNQ
SELENOM CNFN DOP1B ROBO2 WFDC3 PRIMPOL DOLK ING5 MYLK3 MTA3 UBOX5 APBA2 NCOA7 ARK2N ZFC3H1 FTH1 IMPDH1 ASS1 FNBP1 TYW1 VEZT HMGN1 PDZD9 DDX39B PARVG
GALK2 ZNF319 RANBP2 FZR1 NPM1 MVD LSM4 CLPTM1 DCAF13 STC2 SOCS5 NNT SCP2 ZNF792 TUBGCP3 ANO3 CDKN1A UBXN7 SLC4A9 LMO4 ADCK2 ADRM1 TMC7 ASH2L TIMP1
GAPDH POC5 ZNF567 PACSIN3 NME4 H2BC5 MMP9 RPP21 PALM3 SP1 KCNA7 EPHB4 PLEKHA1 CAST MUS81 ZNF227 MASP2 TMEM39B SPHK2 ARHGEF16 FOXC2 BUD31 P4HA2 ATG4C ZNF584
SYNPO2 CA5B KPNB1 ROGDI RAB42 IGFLR1 GNA12 TESK2 DCUN1D1 KIF9 SACK1H NME5 ARFGAP1 FBXL16 CKB B4GALT4 CSNK1A1 FZD2 SLC18A1 TLE5 ACP7 KANSL3 ARPC5L DERL2 MMP23B
SYDE2 MPHOSPH9 DNAAF8 PDPK1 TRIM23 TMEM231 GRB7 SAT2 TEKT4 LY6G5C SLC35A3 HSPG2 GRAMD1A YAP1 HDAC7 SNX24 HGH1 ERAL1 EPOR ANKRD13B ADAMTSL1 USP30 MYH14 S1PR5 TRIM27
SPECC1 TPD52L1 RPL4 HEBP1 PDK3 RAB5B CALCR SPRY1 HSF4 GCC2 PTAR1 PRKRA ARMH3 CIDEC KIF15 ODF2 MRPL20 SLC39A11 GOSR1 ADGRV1 SH3BP2 AK6 KDM4A EFTUD2 FGF22
ZNF383 SOX13 TM9SF3 ENOSF1 LIG1 SYDE1 IQSEC1 ALDH1L1 UTP14A SMCHD1 ZNF565 NKAIN4 CDIPT SMIM8 ECH1 KLRG2 CENPF SULF1 RNF125 HOXA9 KATNB1 MAG TMEM69 NRP1 TMEM234
IFRD1 UBN2 RPS3A FDXR SLC30A10 C21orf58 SH3GL1 SLC7A8 STK11IP MCFD2 CAPN12 FKBPL NOS2 CITED2 MKRN3 HUNK HOXD8 TTLL9 SELENON C15orf62 SLC35E2B KDM5B SH3RF3 FBXO33 RBAK-RBAKDN
PIM2 B3GNT9 TK2 WDR59 MAST4 SPO11 RBM28 FYTTD1 BHLHE40 YY1AP1 RASL11A DNAI4 SQSTM1 METTL1 TNFRSF19 TNFRSF9 ZNF404 ST6GALNAC6 KCNB1 TNRC18 SAP18 ZBTB14 ANXA7 ENHO CST3
TUBB4B FBXL18 PCBD2 PLEC LMNB1 ZNF174 OAF BEND7 COL19A1 SGSM2 MAP2K3 FSIP1 TBC1D10B ZC3HC1 TMCO2 VWDE SORBS1 NUP37 DYM TUFM LRRC3C TAF4B MECOM SKOR1 MDM2
POFUT2 NEK9 NFATC1 SLC6A12 RASL10A IPO5 CENPM ZNF48 CCND1 PDK4 GALNT3 ACAA1 INTS12 DLGAP1 ICMT LAMB3 SPOUT1 NOL4L ARID2 LENG8 IFITM3 ARHGAP27 ARL11 ZNF30 SKAP2
PROCR RPL30 SH3GL3 MAP6 SPTBN4 MPND ATP6V0C LIN9 HOXB13 ENPP3 GATD1 NUDT2 PBLD RNF227 LMBRD1 CEACAM7 CCT3 ARMC9 PRR14L MED31 C22orf31 VRK3 MOCOS METTL18 NLN
MESP2 TSPOAP1 KDM1A TAF5L BRWD1 IQCM CHCHD10 BRD4 ARHGEF11 THUMPD3 ATAD1 ERI2 KCNJ4 TMEM68 RPP14 PFDN1 TULP1 WDR37 EPC1 AHDC1 SF3A3 CYTH2 SNX19 PGAM5 CALM3
ELF2 TBK1 CFAP99 SYT3 SEC13 KCTD2 FAM110D SCUBE1 SNRPB LIPG PTPA OGDHL ABCB8 RHOQ RWDD2B IL12B SF3B6 DLG2 GPHRA HLCS BCL2L11 NUP43 CAMP DLD GGT1
TEKT2 MYCBP2 RRP12 FOXO1 MOB3C ITPK1 PRKCSH PHC1 MTMR2 VGLL2 NEDD1 FANCB PSMA1 ZDHHC22 CLIC2 ZBTB34 NAA30 SLC27A1 HSCB RAD18 ADSL SPATA31G1 H4C1 VPS37A CFAP126
PHF8 MATCAP2 NCF2 UBR1 NCAPG CEP128 ARHGEF33 CKLF BRD2 GFUS SLC7A9 PPP1R12A WAPL DUSP6 TMEM214 CCNB1 ZNF625 PRPF31 SLC39A14 PYGO2 TFR2 DYRK1B SECISBP2L HSDL2 SERBP1
ZNF26 KIAA0513 MYOM1 SPAST HEY2 CARMIL2 AHCYL2 AOC1 EVA1C MANSC4 DPH7 STRA6 EXT2 IGFBP4 SNRPC TFG PLXND1 FARP1 MCRIP2 RPL10 ZNF706 FBXL14 MALL ARHGAP44 NBPF12
PXYLP1 ODF4 RANBP3L GAPDHS FBXO41 ARL5B RACK1 ALAS1 LGALS3 SAMTOR CDC23 UNC45A CDC42SE1 PIANP SPATA2 KLHL25 C1orf105 DENND4C DNAJC30 AP3B2 CCDC47 F5 MPIG6B GLUD1 SSC4D
ZNF839 NSG1 GPI NAPA KATNIP YJEFN3 ANKRD12 EPCAM CRACR2A HIBADH COQ3 TOR1A GALNT11 NRG2 AMOTL1 GSAP MIA2 ATP6V1H SIAH1 SLC35F2 RBM25 TLX1 ZNF382 ODR4 ASPH
UBQLN2 SH3RF1 DIRAS1 RNF32 ZNF576 CHPF DARS1 ZNF580 SHOX2 CHCHD1 KIF17 MBNL1 HYI SKIL RASSF6 DOCK9 KLHDC10 NIPAL1 RPS12 TBCD DCUN1D2 PKDCC HTR3B DCP2 SEC61A2
RBM20 SAP30 HOXB3 BATF3 CROCC2 SHLD2 HNRNPK TNNT3 METTL15 AAR2 PRDX4 FOXRED2 CAP2 CEP152 SRGAP1 HOXB7 TMEM254 FKBP7 APP RRP9 SDHAF4 GRAMD2B SIDT2 COX5B CNKSR1
MTMR3 CAT TOP2B BAG4 FBXO21 GYS1 GNB3 INTS6 DDX39A FUT3 EPHA4 FGFR4 RILP FAM131B ARMC3 LRRC10B SPA17 DENND1C CALR3 MMS19 ATP2C2 POGLUT3 ZNF689 KSR2 SLC35G1
SMIM29 MTRFR HS2ST1 SYT6 CORO7 FMNL3 FLVCR2 VASH1 FBXO36 RPGRIP1L MFNG PSMC4 MAPKBP1 KPNA4 ITPRID2 FUBP3 TAF11 SARS2 ABL1 SIRT2 AFG2B ARFIP1 DRG1 SPAG1 PDLIM7
STAC TRIM62 BBOF1 TCF3 TMEM198 SP110 SPMIP8 AMZ2 CCNA1 NOC3L UQCRQ POLRMT CARMIL1 TENT5A CBLB ROR1 IQCH SATB2 HMGCL TUB USP28 ESPL1 MIA MPZL2 TNFSF12
DPM3 SLC8B1 GMPR NHLRC4 PRKCB SYT14 IFT122 SLC25A37 ACD EPB41L3 RDH13 VSIG1 FBXO34 RRM2 PHPT1 ETV5 ORAI3 IRS1 TBC1D15 PRKCD FUZ APBB3 WASF3 FAM131C DBF4B
SLC16A14 HACD1 CACUL1 TPST2 FAM234A PLD1 FGFBP1 DIS3L TMSB15A SFT2D2 FCRLA TCAP ITK FSCN3 ZSCAN23 CRY1 DECR2 ARPP19 CD63 CCNE2 DNAJA1 OLA1 IGBP1 KRT222 QSER1
ADGRA1 PAIP1 CLCN6 VWA3A TBPL1 SEC23B NOLC1 DZIP1L KMT5B PPP3CA MAN2A2 CD46 NUGGC GMPS SSB DSTN RPL13A NOXO1 DNAAF3 BEAN1 FRMD4B DPP8 RPS25 PKD1L2 XRN1
GPNMB STOML3 TRIM45 VIPAS39 FBXL2 AASS CTNNAL1 TUT4 ABCA7 FLT1 CHD5 LHX2 IFFO2 NFYA EFHB PLD3 STRBP GALNT1 MAP2K6 PIM1 MLF1 MED4 FAM171A1 RUNX2 CNPY3
C6orf141 FUT1 MYCBPAP RPRD2 LOXL1 SSX2IP ANK3 PITPNC1 CAPN1 CDON NPLOC4 IGLV4-69 PTGES3 TSC1 GFI1B BMI1 TBC1D1 KLF2 CLCC1 CIITA DCLK2 RNH1 SLC30A7 NUP188 WDR77
SRR SH2D6 BBX ADIPOR2 SCAI CCDC7 CUL7 MRTFB SKP1 B3GAT1 PEX19 TMEM63A SULT6B1 PIN4 BASP1 JMJD8 OBSL1 SYS1-DBNDD2 RNF135 LRRC8D BCAS4 FUT4 RCAN2 ATXN7 PHF21A
AP3D1 SEC22B PPIC VPS33B STARD3NL TEX261 NUP62 ARHGEF18 COQ5 CCNL1 RHOBTB1 USH1C RPS6KA3 PRMT5 PDGFB SRSF11 WDR27 RNF207 WWTR1 C17orf67 FCHO2 RIGI ALDOA PLCB1 LARP6
CDC42BPA FBL DNAJC7 PEAK1 FAM184A CENATAC TRIM25 RAD17 HEXIM2 PTPRG SCAMP4 MN1 PLOD3 MYO5C BMS1 ARL5C ATP6V1G1 VPS37D ME2 POLR2L SMTN CDC42EP4 RLF RGL3 EIF4ENIF1
TAPBP CUL3 MCOLN3 ANAPC5 ITGB1 PITHD1 AP3M1 S100A2 FBN3 ZCWPW1 NEUROD2 PCYT1A HMGN3 AQP7 FKBP8 YIPF3 MLYCD ANLN MAGT1 TTC8 EARS2 PMP22 KMT2A DMC1 SACM1L
ABCA5 MCU RERE DDA1 GDPD2 TMEM268 KDM5A APPL2 MLXIPL SSH2 CREB3 PUS1 B3GNT4 ITGA3 SLC7A1 ADGRG6 CCDC149 ACOT8 PDZD7 LDLR ELMO2 PNN COCH SYN2 GON4L
PRDM4 GPER1 EVI5 TANGO6 CMC1 PAMR1 LHFPL4 CPEB1 RNF212B C16orf46 GSTA4 CYBC1 GFRA1 PRSS36 ZNF354B ERCC1 EEPD1 PLPP5 DAZAP1 ALOX5 CNOT7 TTC16 ITGA2B HLA-DPA1 INSIG2
PIGC HDAC5 VIL1 SPAG4 PES1 GNAL ZNF484 MFSD8 HOMEZ CRIP3 TTC13 HACE1 SHARPIN MAP1B UBR5 DGKA PATJ CELSR1 CERCAM POLB SPMIP2 EHMT1 FJX1 FICD LNPEP
ATF5 MGARP FAS CRACR2B HGSNAT BLMH ZNF714 C17orf113 ITPRIPL2 PNCK MVP FOXA3 CYP8B1 HDLBP RAD9A CSTF3 ZBTB11 CCDC136 ZNF224 VARS2 ZNF507 SERGEF C11orf96 COMMD4 ZMYM4
NAA25 CALR BRCA1 ATF7-NPFF RPRD1B ADH5 AGAP1 H1-3 LINGO1 MEF2D RNF41 CTSV VTI1B ACOT13 RAD51D PRR7 ZNF217 RARG RHOV LONP2 CSK GLYR1 WBP4 PLEKHJ1 OS9
ABCG4 RBM10 ATP6V0A1 TNPO3 PGAP1 F8 STK25 TDP1 ABR KIF2A TRIB3 MYO9A CDK2 GSTK1 SLC25A36 NDUFAF1 CIROP KIF23 COP1 GON7 PLEKHG5 TRIM15 H2BC15 IGF2BP1 EXD1
MORC2 LIG4 ALOX12B CDK1 ARNT2 TTBK1 GLB1L3 SH2B1 DDX23 CAMK2G HNRNPLL DDX46 NEDD8 PRR34 RPLP0 GNE ARPC5 ZNF253 RPL18 OSBPL5 GFAP ZNF107 HIGD2A PRR13 CCDC126
BEND6 SLC16A5 CYB5D2 CBLL1 ZFP28 ATF7IP ATR FERMT2 ZNF789 PLXNB3 SLC38A10 WDR88 PSMB4 EIF1AX LANCL2 GPATCH4 ZNF443 ETNK2 WDR89 FOXD1 STX6 TTLL12 GTF3C1 HOXB2 SCNN1B
FRY GTF2E2 AMPD3 AKAP7 YJU2 PAXIP1 CEP120 RTF1 ARL10 EFCAB7 REPS1 CCDC159 KCNJ6 SLC25A44 FOXD2 ROPN1 OSBPL10 MGAT4B UBIAD1 ZNF738 RNF111 DLGAP4 SEPTIN2 MYBPHL SFXN2
ATP5MF PPP1R7 PRADC1 APC STX17 AEN ARHGDIA IFT140 SCN3B SMG8 SPRYD3 LAMC2 TMEM9 ILF2 TAX1BP3 PLCL1 TM2D1 NMNAT1 SLC25A23 WASF1 EML5 CRAT SYPL2 PARD6G TRPV2
FRYL ITGB2 SHFL ADI1 EEF1D DLG4 PTCH2 SERPINB6 CORO1B TFDP2 DTX2 SMKR1 EIF4G1 HNRNPL DAB2 CH25H SREBF2 ITGA8 FAM3C NRBF2 NCSTN RPGR MAST3 TMEM50A SPRY3
CEP68 SYT17 FMN1 HSBP1 NOC2L C16orf54 DHX30 PITPNM2 CCT7 NUP50 AAGAB NAPEPLD MCTP2 CSNK1D MMP25 CKMT2 TEKT5 CDC42EP1 SYTL1 COL24A1 GPC2 PPIL3 MAP3K20 TATDN3 EOLA1
NDST2 GAS1 METTL21A TMEM100 ZNF541 SEC14L2 FUT8 ZNF117 SLC23A2 CLIC4 ZCCHC8 TGM2 SMC5 BAIAP2 PHKG2 CANX ETFBKMT RSPH3 PSMA4 PIK3R2 RAB3C NMRAL1 KCNAB2 TPGS1 ZNF669
STARD8 BCS1L ZNF133 STN1 ENKUR RSBN1 HERC4 CLUH RNF40 RTKN IFT38 DBF4 GCDH SMIM10L1 ZNF775 SATB1 OGFRL1 LRBA PEX6 ZNF724 DOCK6 IRGQ INMT DRC3 CPT1C
PHYHIP TMEM253 HSBP1L1 SERINC5 ARAP1 COA7 MYO1D PRR36 MRPS2 ATP11A ZNF606 ELMOD3 SP4 BRAP PARD6B CPNE8 SNRPE HOXD13 CACNB1 TSLIG1 MIEF2 ATG10 ZNF207 SOCS2 MMEL1
APIP DNM1L CNOT3 TMEM163 VPS72 MPZL1 COMMD6 SLC10A3 TESK1 SNU13 PHRF1 KDM4B BBC3 ABCD4 UFSP2 CAVIN1 RGPD8 RALA PPAN C3 NFKBIA ACBD4 MED24 HLA-F FAM227B
ITGB5 DDB2 PERP POLR2H SLC24A1 VHL RIBC1 ZNF460 ALDH16A1 WTAP SPPL3 CLPSL2 AGPAT5 ZHX3 LAMP3 SCAF8 B3GNT3 VEZF1 TMEM232 ILRUN TRAFD1 ISYNA1 SPAG7 ABCB10 RAD51
SUMO2 NSA2 TPI1 HDAC9 KIRREL3 IQANK1 CHST9 ENDOD1 PPARA AVPR2 ADO DISP3 CFAP36 SDHB CCDC59 NHLRC2 PLIN3 XKR8 SH3D19 RGL1 LHX1 TICRR RAB11FIP1 VSIG10L NPC1
MSRB3 LRRC63 KDELR2 WDR7 TAF9 HS6ST3 ASB9 MAPK14 CUL5 C9 CCDC77 USP54 KLF5 CLYBL IL4R CPT2 LYPD1 KDM6B ATP6V1G2 THOC5 GNB5 S100A13 PHTF1 PIGBOS1 CHCHD4
SAE1 HSPA4L CMTM3 TMEM130 VPS13D ESCO2 MRPS31 RPP25L COQ10A EEF1AKMT3 TRIM40 TOM1L2 APOBEC3D CTDSP2 SREK1 SYNRG ANKRD18B MAP3K4 PPARG EPHX2 WDR31 FGFR1 CALB1 CCN5 ASAH2B
MECP2 CYREN FARP2 SHC4 CRK TLX2 USP45 TTLL3 GBA1 NOSIP SFR1 TNRC6A ZNF513 PSMC3IP SULT1A1 DDX24 PIP4K2B FHAD1 RHPN1 TAGLN2 TNFRSF1A FUCA1 SELENOP ANKRD29 PRKRIP1
PITPNB MIF RPL7 SDHC RNF139 BICDL2 RNF122 MAP3K9 NEB HECTD4 CABLES1 KCNJ5-AS1 PINLYP MRPL11 CEBPA ELOVL7 NAALADL1 DHX32 BUB1B ANKRD10 GLDC ACACA SLC30A3 NAV1 VDAC2
RBBP7 ZNF276 NAPG IER5L GSS SPINT1 DHRS3 NLRC3 SRP72 GNPAT MED25 ERP44 RPS6KC1 NFKB2 MPV17L2 VPS51 SHROOM3 KRT19 ITPKA FGFR1OP2 AGAP2 GTF2IRD1 LSM3 APLP2 MED26
E2F6 TONSL BMP7 OPTN MOK MFSD6 ETV4 TP53BP2 BCKDK SULT2B1 FKBP1B SEPTIN10 URGCP AVPR1A CORO2A DIPK1B TAAR2 RABL6 AUTS2 SNF8 GABARAPL2 TTC21B MYO1B FNTA SLC43A2
POFUT3 SLC12A9 TOMM34 MIB1 WAC VARS1 PSTK KRABD3 FAM218A PUM1 PHAF1 INMT-MINDY4 LAPTM4B TGFA CCDC40 CD22 ATP6V1G2-DDX39B DSN1 CD2AP BTG2 LUC7L2 ATG4D GARNL3 ERMARD MAP1A
KCNK12 RPUSD1 PCMTD1 VMP1 SULT1A2 C11orf65 ANKRD26 ABI1 TMEM134 CABP1 CAMLG SLC27A6 PARP1 RRP36 MDM4 METRNL YAE1 CACNA1A MEGF10 PARN SLC16A4 AMD1 ERLIN2 TMEM62 CELF4
ATG13 SDHA SMAD1 UBXN2B S100A4 PARL BIRC6 SRP68 BCAS2 TEX54 ASB1 BTK MASTL JUN CCNP LPIN2 RPS15 QRFPR CIZ1 NOL12 ZFTRAF1 CRAMP1 PRMT7 ZNF230 TRIM4
IRF2 KCNH6 C17orf58 TBC1D4 FERMT1 B3GALT4 EMC1 CA13 DNAJC18 FLI1 NMB INTS8 SLC6A6 HADHA PSMD4 PBX2 STX1B DECR1 ANTXR2 CCDC137 GINS2 SLC41A2 TRIOBP ZNF200 PHLDB1
TSPAN4 BIRC2 INPP5J MELTF ADAP2 PPIA HEBP2 FAM89A PNRC2 PTPRS GUCY2C PPP1R3G PACC1 NT5M WDR26 NCOA2 SEMA3C MARK3 TIAL1 TOP6BL PNPLA8 CCDC62 CCDC28B ENO2 ISG20
UBFD1 ABLIM2 MACROH2A1 BORCS8 PCCA ZNF512 RGS9 ARHGAP4 CXXC5 INTS3 PTK2 PLOD1 ARL4C LRIG3 NECAP2 MTRF1L IPO4 CYP1A1 INKA2 RPS6KB1 DMKN RUVBL1 SEC22C CCNL2 ACSL3
MARCHF10 HNRNPH1 MMRN2 IRF6 MRPS21 RHOF TPD52L2 NEDD4L NICN1 XPO7 RAB10 TUSC2 ELAVL2 FABP1 IFIT5 NRARP PAX6 LGALS2 GALT ASL FARS2 TWF2 HECW2 SHC2 PORCN
CHTF18 TFPT TMEM105 ORAI2 WDR12 CPS1 PROSER3 LMAN1 LAYN NRF1 PGM3 CATSPERD C18orf32 PHF19 NVL UBE3C TP53I3 NPR3 ZNF483 CREB5 AGRN MUCL3 THAP1 FAM228B SPAG5
SLC37A1 CPM OASL SIGMAR1 CDK10 FAF1 FBF1 FGF21 TBCA RBM5 NDUFC1 HECA SLC18B1 CTSO TALDO1 CRYZL1 MED14 ST7L KCTD15 SSBP4 FHIP2B ITGAL LANCL1 TBC1D20 ARIH2
RHBDD3 FAM50A CD6 ERICH4 EPS15L1 CEBPG PLAGL2 NOL7 CCNY KMT2B GFER LRRC42 CMPK1 NDUFA12 TMUB2 KIAA1191 PARP16 NOMO3 PRR19 THRAP3 UBE2L5 MRPL40 NUTF2 PRKAR2A PLEKHG4B
GADD45B PSME2 DYNLT3 MATK PPP1R15A KCTD9 NIPAL3 PIEZO1 GUCD1 MTMR9 TMEM151A ANKRD13D RANGAP1 MYO9B MACIR CD82 FOXRED1 ADSS2 CTSA CCSER2 PYROXD1 TACO1 TMEM108 RPL36A SUOX
ARID1B CILP2 EIF3M P2RX5

Transcription factor: ZNF770 (zinc finger protein 770)
